Organism: Danio rerio
Source: FishEnrichr library GO Biological Process GeneRIF
Set type: genes linked to the term through PubMed papers that mention both

Genes (9):
- clstn1 (calsyntenin 1)
- tp53 (tumor protein p53)
- entpd1 (ectonucleoside triphosphate diphosphohydrolase 1)
- nptx2a (neuronal pentraxin 2a)
- hoxb4a (homeobox B4a)
- panx1a (pannexin 1a)
- elavl2 (ELAV like RNA binding protein 2)
- zdhhc15b (zDHHC palmitoyltransferase 15b)
- dnd1 (DND microRNA-mediated repression inhibitor 1)

Gene set: regulation of neuronal synaptic plasticity (GO:0048168)
